# Extracellular Matrix Reformation in Aging

Organism: Homo sapiens
Source: Enrichr library Elsevier Pathway Collection
Set type: genes taking part in a curated pathway
Resource: http://www.transgene.ru/disease-pathways/

Genes (12):
AGER, AKR1B1, CD44, DDOST, ELN, GCK, GPI, LOX, PRKCSH, SORD, STAB1, STAB2
